cellular response to arsenic-containing substance
Drosophila melanogaster, Gene Ontology annotations

Any process that results in a change in state or activity of a cell (in terms of movement, secretion, enzyme production, gene expression, etc.) as a result of an arsenic stimulus from compounds containing arsenic, including arsenates, arsenites, and arsenides.

Identifier: GO:0071243
Synonyms: cellular response to arsenic
Parent terms: is a response to arsenic-containing substance; is a cellular response to chemical stimulus
Aspect: biological process
Evidence codes: IDA direct assay; IEA electronic annotation; IMP mutant phenotype

Genes annotated directly (6):
- bsk (basket): involved in, IDA PMID:16451733
- hep (hemipterous): involved in, IMP PMID:16451733
- Mekk1 (Mekk1): involved in, IMP PMID:16451733
- p38a (p38a MAP kinase): involved in, IDA PMID:16451733; IEA
- p38b (p38b MAP kinase): involved in, IDA PMID:16451733; IEA
- rl (rolled): involved in, IDA PMID:16451733
